GO term: DNA-3'-diphospho-5'-guanosine diphosphatase activity
Species: Schizosaccharomyces pombe
Database: Gene Ontology annotations
Description: Catalysis of the reaction: a 3'-end 2'-deoxyribonucleotide-3'-diphospho-5'-guanosine-DNA + H2O = a 3'-end 2'-deoxyribonucleotide 3'-phosphate-DNA + GMP + 2 H+.
Identifier: GO:0120108
Synonyms: DNA-3'pp5'G guanylate hydrolase
Parent terms: is a pyrophosphatase activity
Aspect: molecular function
Evidence codes: IDA direct assay; IEA electronic annotation

Genes annotated directly (1):
- hnt3 (aprataxin-like protein): enables, IDA PMID:26007660; IEA
